Organism: Mus musculus
Source: MSigDB 2026.2.Mm, Mammalian Phenotype Ontology

Members (7):
Fermt1 Dennd5b Ret Trp73 Id2 Kit Tlx2

Set: MP_DISTENDED_ILEUM
an expansion in the volume of the portion of the small intestine that extends from the jejunum to the colon, as by stretching or distention
Exact source: MP:0009485
